# ZIC2 (Zic family zinc finger 2)

Organism: Homo sapiens
Source: ChEA3 tissue library, endocrine glands
Content: genes co-expressed with the factor in samples of this tissue

Co-expressed genes (300):
BCO1, NKX2-5, GBX2, SLC17A3, NYX, RP11-381E24.1, SLC7A5, WNT10B, KRT81, PAX2, RP11-564D11.3, MKI67, TAS2R2, MGAT5B, ZNF488, RHBDL3, LY6K, GALNT14, IRAK1, AC125634.1, RP11-356M20.1, SKA3, AC013444.1, NCAPD2, MCM4,
CEP55, NCEH1, BTBD16, ELFN2, B4GALNT1, ANLN, CTB-60B18.15, SNX18P7, HNF1B, WWTR1, GPR45, TM4SF18, ZWINT, KIF11, TFDP1, PLEC, HAVCR1, ACTL8, LBR, PKN3, SERTAD4, RP13-644M16.5, MYBL2, ADAMTS3, MYH16,
NCAPH, LMNB2, RRAS2, NOLC1, RAD54B, ALPK2, LRRN4, FOXM1, TFAP2A, CNN2P1, TM4SF19-DYNLT2B, SAPCD2, NIBAN1, SHCBP1, TACC3, COTL1, FOSL1, TCF19, ECT2, SLCO1B1, ARHGAP11A, POP1, SMC4, SACK1D, RP5-903E17.2,
ABCA12, KIF18B, RP11-49I11.3, CCNA2, UBASH3B, TMPO, RP11-49I11.2, PTDSS1, WNT7B, ALX4, TYMS, S1PR5, GNRHR2P1, PHF19, TRNP1, TPX2, CES1P2, HKDC1, CSE1L, ARSL, PAICS, TUBA1C, NUP188, DHFR, GOLGA8UP,
CCT3, CGB8, RP11-989E6.13, HSP90AA1, KIFC1, RACGAP1, JPT2, PABPC1, KPNB1, CDCA8, ENO1, CPNE7, PKM, RP11-318K12.1, INTS8, CIMIP2C, PARP1P1, PKHD1, UCK2, UHRF1, MTDH, NCAPG, LFNG, H2AC3P, OR1F1,
FANCI, PLK1, MSANTD3, ANKRD33B, CH17-296N19.1, CATSPERQ, NPM1, ESPL1, TIMELESS, CDCA7, UGT2B7, DHFRP1, ERCC2, MCM6, CAD, KIF4A, RAD21, KIF14, BOP1, TUBB, FLG, RP13-685P2.7, HJURP, RRS1, DHX9,
ARL4C, RP11-1166P10.1, APOBEC3B, AC114776.1, RP11-40F6.1, NEK6, NUCLEOLIN, FLNA, FOXF2, MTFR2, INCENP, TOR4A, PSMD2, CALB2, RP11-805F19.4, B3GALT5, AC005363.9, FEN1, PRKDC, IGSF23, RPS2P5, CNIH2, HSPA8, DDX21, FJX1,
EXT1, RP11-125H8.1, PLK2, SP140, CENPF, AC005077.14, POLR3G, TOP2A, TSPY5P, ARMC1, METAP1, KIF20A, KCNMA1, NUS1P2, SLC7A1, RP11-125O5.2, NBN, RP11-697E2.6, EPRS1, KIF23, HDGF, RP13-644M16.1, SLCO1B3, TGS1, SLCO1B7,
WDR5, GUCA1C, AC007325.3, AC023491.1, RP11-146E13.5, TAF5L, CHD1L, BNC1, MPZL1, RP13-1032I1.10, PRKCE, LAMB3, HGH1, BNIP3P11, OSCAR, RGS20, S100A16, CDCA5, HNRNPF, OR2AG2, GINS1, BTG4, LMNB1, PRR11, AURKA,
PSRC1, RP4-576H24.4, C12orf75, IARS1, TRPV4, RP11-195C7.3, DNMT1, NECTIN1, C18orf54, LOXL2, DSCC1, DARS2, ASPM, PTPN14, MCM2, MYBL1, TERF1, FAM81A, CYP2J2, RP1-13D10.2, SMC3, CHRAC1, FIGNL1, TNFRSF11A, CACYBP,
WNT5B, NKX3-2, TLL2, AC004069.1, C11orf16, RP11-573D15.1, IPO9, IPO4, LL0XNC01-240C2.1, CHST3, KAAG1, CIP2A, RUMY3, EIF3B, LRRC20, CARM1, NSD2, RAD51AP1, GGH, MTHFD2, ROPN1L, HSP90AB1, MCMBP, CPNE3, RP11-411B10.8,
RUMY4, CDKN2A, NUF2, MCM3, SIRPD, TUBBP8, CBX2, ERLIN1, KRT85, LL0XNC01-116E7.1, RP11-216L13.21, SLC35F3, ASAP1, CDC45, AIMP1P2, ANP32B, AC243687.1, ZIC5, HMMR, ST13P20, SLC20A1, RP4-576H24.2, IKBIP, PSMD3, VARS1
